Organism: Gallus gallus
Source: Gene Ontology annotations
Aspect: biological process
Evidence codes: IEA electronic annotation

Genes annotated directly (2):
- GOLGA2 (golgin A2): involved in, IEA
- INSC (INSC spindle orientation adaptor protein): involved in, IEA

Further genes annotated to more specific terms (5):
ARHGEF2, DOCK7, RAB10, SOX5, STRA8

GO term: asymmetric cell division
The asymmetric division of cells to produce two daughter cells with different developmental potentials. It is of fundamental significance for the generation of cell diversity.
Identifier: GO:0008356
Synonyms: asymmetrical cell division
Parent terms: is a cell division
Child terms with annotated genes: asymmetric neuroblast division (4); asymmetric stem cell division (1)
